Norovirus GIV Pro
Homo sapiens, Enrichr library Virus-Host PPI P-HIPSTer 2020

Set type: human proteins that interact, or are predicted to interact, with a virus or viral protein
Resource: http://phipster.org/

Genes (29):
- VCP (valosin containing protein)
- ESR1 (estrogen receptor 1)
- YWHAH (tyrosine 3-monooxygenase/tryptophan 5-monooxygenase activation protein eta)
- SRC (SRC proto-oncogene, non-receptor tyrosine kinase)
- HSP90AB1 (heat shock protein 90 alpha family class B member 1)
- TAP2 (transporter 2, ATP binding cassette subfamily B member)
- APP (amyloid beta precursor protein)
- F2 (coagulation factor II, thrombin)
- TP53 (tumor protein p53)
- EP300 (EP300 lysine acetyltransferase)
- TRAF2 (TNF receptor associated factor 2)
- STAT3 (signal transducer and activator of transcription 3)
- CALR (calreticulin)
- ABL1 (ABL proto-oncogene 1, non-receptor tyrosine kinase)
- BRCA1 (BRCA1 DNA repair associated)
- YWHAE (tyrosine 3-monooxygenase/tryptophan 5-monooxygenase activation protein epsilon)
- YWHAQ (tyrosine 3-monooxygenase/tryptophan 5-monooxygenase activation protein theta)
- CUL1 (cullin 1)
- SQSTM1 (sequestosome 1)
- SFN (stratifin)
- CUL3 (cullin 3)
- ATM (ATM serine/threonine kinase)
- VCAM1 (vascular cell adhesion molecule 1)
- YWHAG (tyrosine 3-monooxygenase/tryptophan 5-monooxygenase activation protein gamma)
- GRB2 (growth factor receptor bound protein 2)
- YWHAZ (tyrosine 3-monooxygenase/tryptophan 5-monooxygenase activation protein zeta)
- STAT1 (signal transducer and activator of transcription 1)
- YWHAB (tyrosine 3-monooxygenase/tryptophan 5-monooxygenase activation protein beta)
- HSP90AA1 (heat shock protein 90 alpha family class A member 1)
